COPE
Homo sapiens, Harmonizome dataset Pathway Commons Protein-Protein Interactions

coatomer protein complex, subunit epsilon. The product of this gene is an epsilon subunit of coatomer protein complex. Coatomer is a cytosolic protein complex that binds to dilysine motifs and reversibly associates with Golgi non-clathrin-coated vesicles. It is required for budding from Golgi membranes, and is essential for the retrograde Golgi-to-ER transport of dilysine-tagged proteins. Coatomer complex consists of at least the alpha, beta, beta', gamma, delta, epsilon and zeta subunits. Alternatively spliced transcript variants encoding different isoforms have been identified. [provided by RefSeq, Jul 2008] (NCBI Entrez Gene Database, 11316)

Link: http://www.ncbi.nlm.nih.gov/gene/11316
Set type: interacting protein
Association: protein-protein associations from low-throughput or high-throughput protein-protein interaction data
Measurement: association by data aggregation

Genes (1571):
AAK1, AARS1, ABCD1, ABCD3, ABCE1, ABCF1, ABI1, ABR, ACACA, ACAP2, ACLY, ACOT11, ACOT13, ACOT8, ACOX1, ACSF2, ACSL5, ACTA1, ACTBL2, ACTG1, ACTG2, ACTN1, ACTN2, ACTN3, ACTN4,
ACTR1B, ACTR3, ADAM10, ADK, ADRM1, AFDN, AFG3L2, AGK, AGPAT5, AHCY, AHNAK, AIDA, AIFM1, AIMP1, AIMP2, AKR1C1, AKT1S1, ALAD, ALB, ALDH18A1, ALDH1B1, ALDH1L2, ALDH2, ALDH3A2, ALDH8A1,
ALDOA, ALYREF, ANAPC7, ANKFY1, ANKRD11, ANP32A, ANP32B, ANXA1, ANXA11, ANXA2, ANXA3, ANXA4, ANXA5, ANXA6, ANXA7, ANXA9, AP1B1, AP1G1, AP1G2, AP1M2, AP1S1, AP2A1, AP2A2, AP2B1, AP2M1,
AP3B1, AP3D1, AP3M1, AP3S1, APEH, APOBEC3C, APPL2, ARAF, ARAP1, ARAP3, ARCN1, ARF1, ARF4, ARF6, ARFGEF1, ARFGEF2, ARFRP1, ARG1, ARHGAP1, ARHGAP17, ARHGAP18, ARHGAP35, ARHGAP4, ARHGAP8, ARHGEF1,
ARHGEF10L, ARHGEF2, ARHGEF26, ARHGEF7, ARL1, ARL15, ARL2, ARL5A, ARL6IP1, ARL8A, ARL8B, ARPC3, ARPC4, ASAH1, ASPSCR1, ATAD1, ATAD3A, ATAD3C, ATG3, ATG5, ATG7, ATL2, ATL3, ATM, ATP1A1,
ATP1A2, ATP1A3, ATP1A4, ATP2A1, ATP2A2, ATP2A3, ATP2B1, ATP2B2, ATP2B3, ATP2B4, ATP4A, ATP5F1A, ATP5F1B, ATP5F1C, ATP5PO, ATP6V0C, ATP6V0D1, ATP6V1A, ATP6V1B2, ATP6V1C1, ATP6V1C2, ATP6V1D, ATP6V1E1, ATP6V1G1, ATP6V1H,
ATR, ATXN10, AURKA, AURKB, AZI2, BABAM2, BAG2, BAG3, BAG6, BAIAP2, BAZ1A, BAZ1B, BCAP29, BCAP31, BCCIP, BET1, BET1L, BIN1, BLOC1S1, BLOC1S2, BLOC1S4, BLOC1S5, BLOC1S6, BMP2K, BNIP1,
BRCA1, BROX, BUB3, BZW2, C1QBP, CAB39, CACYBP, CAD, CADPS2, CALCOCO2, CALM1, CALML5, CALR, CAMK1D, CAMK2D, CAMK2G, CAMKK2, CAND1, CANX, CAP1, CAPN2, CAPRIN1, CAPZA1, CAPZB, CARD9,
CARS1, CASK, CASP4, CAT, CAVIN1, CBX3, CCDC50, CCND1, CCT2, CCT3, CCT4, CCT5, CCT6A, CCT7, CCT8, CDC23, CDC37, CDC42, CDC42BPB, CDC42BPG, CDC42SE2, CDC5L, CDIPT, CDK1, CDK11A,
CDK2, CDK3, CDK4, CDK5, CELF2, CENPV, CFL1, CHD3, CHD4, CHEK1, CHI3L1, CHLSN, CHMP1A, CHMP1B, CHMP2A, CHMP5, CHMP6, CHP1, CIB1, CISD2, CKAP4, CKAP5, CLASP2, CLCN7, CLGN,
CLIC2, CLIC5, CLN5, CLNS1A, CLPB, CLTA, CLTB, CLTC, CNN2, CNOT1, CNOT10, CNOT11, CNOT3, CNP, CNPY3, COG3, COG4, COG5, COLGALT1, COMMD3, COMT, COPA, COPB1, COPB2, COPG1,
COPG2, COPZ1, COQ8A, CORO1B, CORO1C, CORO7, COX6C, CPLX1, CPNE1, CPNE3, CPSF6, CPSF7, CPT1A, CSDE1, CSE1L, CSNK1A1, CSNK1D, CSNK2A1, CSNK2A2, CSNK2B, CSTF3, CTNNB1, CTNND1, CTPS1, CTPS2,
CTSA, CUL4A, CUL4B, CUX1, CYFIP1, CYFIP2, CYRIA, CYRIB, DAB2, DARS1, DCD, DCTN2, DCTN3, DDB1, DDOST, DDR1, DDX1, DDX18, DDX20, DDX21, DDX3X, DDX47, DDX5, DDX6, DGKK,
DGKQ, DHCR24, DHCR7, DHX15, DHX16, DHX30, DHX33, DHX38, DHX40, DHX8, DHX9, DIAPH1, DIDO1, DIMT1, DIS3, DLAT, DLD, DLST, DNAJA1, DNAJA2, DNAJB1, DNAJC13, DNAJC9, DNHD1, DNM1,
DNM1L, DNM2, DNM3, DNMBP, DOCK1, DOCK5, DOCK6, DOCK8, DOP1B, DPM3, DPYSL2, DSC1, DSG1, DSP, DST, DTNBP1, DUSP3, DYNC1H1, DYNC1I2, DYNC1LI1, DYNC1LI2, DYNLL1, DYNLRB1, ECPAS, ECSIT,
ECT2, EEF1B2, EEF1D, EEF1G, EEF2, EFTUD2, EGFR, EHD1, EHD4, EIF2B1, EIF2B2, EIF2B3, EIF2B4, EIF2B5, EIF2D, EIF2S3, EIF3A, EIF3B, EIF3C, EIF3D, EIF3E, EIF3F, EIF3G, EIF3H, EIF3I,
EIF3K, EIF3L, EIF4A1, EIF4A2, EIF4G1, EIF4G3, EIF4H, EIF5, EIF5B, ELAVL1, ELMO2, ELMO3, EMG1, ENO1, EPB41, EPB41L2, EPB41L5, EPHA2, EPHB2, EPN1, EPPK1, EPRS1, EPS15, EPS8, EPS8L2,
EPS8L3, ERBB3, ERBB4, ERBIN, ERGIC1, ERGIC2, ERGIC3, ERLIN1, ERLIN2, ESYT1, ESYT2, EWSR1, EXOC1, EXOC2, EXOC3, EXOC4, EXOC5, EXOC6, EXOC7, EXOC8, EXOSC10, EXPH5, EZR, FAF2, FAM120A,
FAR1, FARSA, FARSB, FASN, FAU, FBXO22, FDFT1, FEN1, FER, FERMT1, FERMT3, FGD3, FGD4, FIG4, FKBP8, FLG2, FLII, FLNA, FLNB, FLOT1, FLOT2, FN1, FNBP1L, FRMPD3, FSCN1,
FUOM, FUS, G6PD, GAA, GADD45GIP1, GAK, GALC, GALE, GALK1, GANAB, GAPDH, GAPVD1, GAR1, GARS1, GART, GBA1, GBF1, GCN1, GDI2, GEMIN4, GEMIN5, GFPT1, GFPT2, GIGYF2, GLRX3,
GLUD1, GLYR1, GM2A, GMPS, GNA11, GNA12, GNA13, GNAI1, GNAI2, GNAI3, GNAL, GNAO1, GNAQ, GNAS, GNAT3, GNB1, GNL3, GOLGA7, GOLGB1, GOLIM4, GOLPH3, GOLPH3L, GOLT1B, GOPC, GOSR1,
GOSR2, GPRASP2, GPRC5A, GRB2, GRIPAP1, GRK2, GRK3, GRTP1, GRWD1, GSK3A, GSK3B, GSN, GSTK1, GSTO1, GTF2I, GTPBP1, GTPBP4, GYS1, H1-5, H2AC1, H2AC19, H2AZ2, H2BC11, H2BC12L, H2BC3,
H4C6, HACD3, HADHA, HADHB, HARS1, HAT1, HAUS1, HAUS3, HAX1, HCFC1, HDAC1, HDAC6, HEATR3, HELLS, HGS, HIP1, HIP1R, HK1, HLA-B, HLA-C, HMGA1, HMGB1, HMGB2, HNRNPA1, HNRNPA2B1,
HNRNPA3, HNRNPC, HNRNPD, HNRNPDL, HNRNPF, HNRNPH1, HNRNPH2, HNRNPH3, HNRNPK, HNRNPL, HNRNPM, HNRNPR, HNRNPU, HOOK1, HOOK2, HRNR, HSD17B4, HSP90AA1, HSP90AA2P, HSP90AA4P, HSP90AB1, HSP90AB2P, HSP90AB4P, HSP90B1, HSPA1B,
HSPA4, HSPA5, HSPA8, HSPA9, HSPB1, HSPD1, HSPG2, HSPH1, HTT, IARS1, IDH1, IDH2, IDI1, IDS, IGF2BP1, IGF2BP3, IGF2R, IGHA1, IGKC, IKBIP, IKBKB, IKBKE, IKBKG, ILF2, ILF3,
ILK, ILKAP, IMMT, IMPDH2, IPCEF1, IPO4, IPO5, IPO7, IPO8, IPO9, IQGAP1, IQGAP2, IQGAP3, IRF9, IST1, ITGA4, ITGA5, ITGAV, ITGB1, ITGB2, ITPK1, JAK1, JUP, KANK2, KARS1,
KCTD12, KHDRBS1, KHSRP, KIDINS220, KIF11, KIF1A, KIF20B, KIF2A, KIF4A, KIF5A, KIF5B, KIF5C, KIFC1, KLC1, KLC2, KLC4, KNTC1, KPNA2, KPNB1, KRT1, KRT10, KRT13, KRT14, KRT15, KRT16,
KRT17, KRT18, KRT19, KRT2, KRT31, KRT4, KRT5, KRT6A, KRT6B, KRT7, KRT77, KRT78, KRT8, KRT80, KRT9, KTN1, LAMB2, LAMP1, LAMP2, LAMTOR3, LANCL1, LARP1, LARP4B, LARS1, LAS1L,
LASP1, LBR, LCP1, LDHA, LDHAL6A, LDHB, LEMD3, LGALS1, LGALS3BP, LGMN, LGR5, LIMA1, LIN7C, LMAN1, LMAN2, LMO7, LPCAT1, LPCAT2, LRBA, LRCH4, LRP10, LRPPRC, LRRC47, LRRC59, LRRC8C,
LRRK2, LSG1, LSM12, LYN, LYZ, M6PR, MACF1, MAD2L1, MAGED2, MAP1B, MAP1S, MAP2K2, MAP2K3, MAP2K4, MAP3K11, MAP4, MAPK1, MAPK13, MAPK14, MAPK3, MAPK7, MAPK8, MAPK8IP3, MAPKAPK2, MAPKAPK3,
MAPRE1, MARK2, MARK3, MARK4, MARS1, MCM2, MCM3, MCM4, MCM6, MDC1, MDH2, MDN1, MELK, MLEC, MMS19, MOB1B, MOGS, MON2, MOSPD2, MPP1, MRE11, MRPL13, MRPS23, MRPS28, MRPS34,
MRPS6, MRTO4, MSH2, MSH5, MSH6, MSN, MTA2, MTHFD2, MTOR, MVB12A, MVP, MYH10, MYH9, MYL1, MYL12B, MYL4, MYL6, MYO1B, MYO1C, MYO1D, MYO1E, MYO1F, MYO6, MYO7B, MYOF,
NAA15, NAAA, NACA, NAGLU, NAP1L1, NAPA, NAPG, NARS1, NAT1, NAT10, NCAPG, NCBP1, NCKAP1L, NCLN, NCSTN, NDUFA2, NDUFA5, NDUFA9, NDUFB4, NDUFS1, NDUFS3, NDUFV2, NECAP2, NEDD1, NEK6,
NEK9, NEU1, NF1, NF2, NHP2, NIBAN1, NIBAN2, NKIRAS2, NOMO1, NOMO2, NONO, NOP2, NOP58, NPM1, NQO2, NRAS, NRBP1, NRDC, NSF, NSMCE3, NSUN2, NTPCR, NUAK1, NUCLEOLIN, NUDC,
NUDCD1, NUMA1, NUP107, NUP133, NUP155, NUP160, NUP205, NUP210, NUP50, OGDH, OGDHL, OLA1, OPLAH, OSBP, OSBPL10, OSBPL11, OSBPL3, OSBPL8, OTULINL, OXSR1, PA2G4, PABPC1, PABPC3, PABPC4, PACSIN2,
PAFAH1B2, PAICS, PAXIP1, PCBP1, PCBP2, PCNA, PCTP, PCYOX1, PDAP1, PDCD10, PDCD4, PDCD5, PDCD6, PDCD6IP, PDHA1, PDHB, PDIA4, PDIA6, PDLIM5, PDPK1, PDS5A, PDS5B, PDZD8, PELP1, PFKL,
PFKP, PGAM5, PGK1, PGM3, PHB1, PHB2, PHGDH, PHLDA2, PHLDA3, PI4KA, PICALM, PICK1, PIGK, PIK3C2B, PIK3R1, PIK3R4, PIM1, PIN1, PITPNA, PITPNB, PITPNM1, PKM, PKN1, PKN2, PLA2G4A,
PLA2G4B, PLAA, PLEC, PLEK2, PLEKHA1, PLEKHA2, PLEKHA5, PLEKHA7, PLEKHF2, PLEKHG3, PLEKHH1, PLIN3, PLOD1, PLS1, PLS3, PMF1, POLD1, POLR1A, POLR1C, POLR2C, PPA2, PPIA, PPID, PPL, PPM1A,
PPM1B, PPP1CA, PPP1CB, PPP1CC, PPP1R7, PPP1R9B, PPP2CA, PPP2CB, PPP2R1A, PPP2R1B, PPP2R2A, PPP4R3A, PPP5C, PPT1, PRAF2, PRDX1, PRDX3, PRDX6, PRKAA1, PRKAA2, PRKAB1, PRKAB2, PRKACA, PRKACB, PRKAG1,
PRKAG2, PRKAR2A, PRKCA, PRKCB, PRKCD, PRKCSH, PRKDC, PRMT1, PRMT5, PRPF19, PRPF4, PRPF6, PRPF8, PRPS2, PRR4, PSAP, PSEN1, PSMA2, PSMA4, PSMA5, PSMA6, PSMA7, PSMB1, PSMB2, PSMB3,
PSMB4, PSMB5, PSMC1, PSMC2, PSMC3, PSMC4, PSMC5, PSMC6, PSMD1, PSMD11, PSMD12, PSMD13, PSMD14, PSMD2, PSMD3, PSMD4, PSMD5, PSMD6, PSMD7, PSMG1, PSMG2, PTCD3, PTGES3, PTGS2, PTK2,
PTK2B, PTP4A1, PTPN1, PTPN6, PTPN9, PUF60, PYCR1, PYGB, QARS, QKI, RAB10, RAB11B, RAB13, RAB14, RAB17, RAB18, RAB19, RAB1A, RAB1B, RAB20, RAB21, RAB23, RAB25, RAB2A, RAB33B,
RAB35, RAB3GAP1, RAB3GAP2, RAB43, RAB5A, RAB5B, RAB5C, RAB6A, RAB7A, RAB8A, RAB9A, RABAC1, RABEP1, RABGAP1, RABL2A, RABL3, RABL6, RAC1, RACGAP1, RACK1, RAE1, RALA, RALB, RALY, RAN,
RANBP1, RANBP17, RANBP2, RANGAP1, RAP1A, RAP1B, RAP1GDS1, RAP2B, RAPGEF4, RARS1, RASL11A, RB1, RBBP4, RBBP7, RBM12, RBM39, RBX1, RCC1, RCC2, RCHY1, REPS1, RHEB, RHOA, RHOF, RHOG,
RHOT1, RHOT2, RIC8A, RIF1, RIMS1, RIN1, RINT1, RMND1, RNH1, RNPEP, RO60, ROCK1, RPA1, RPA2, RPL10, RPL10A, RPL11, RPL12, RPL13, RPL13A, RPL14, RPL15, RPL17, RPL18, RPL18A,
RPL19, RPL21, RPL22, RPL23, RPL23A, RPL24, RPL27, RPL27A, RPL28, RPL29, RPL3, RPL30, RPL31, RPL35, RPL35A, RPL36, RPL37A, RPL4, RPL5, RPL6, RPL7, RPL7A, RPL8, RPLP0, RPLP1,
RPLP2, RPN1, RPN2, RPS10, RPS11, RPS12, RPS13, RPS14, RPS15, RPS15A, RPS16, RPS18, RPS19, RPS2, RPS20, RPS21, RPS23, RPS24, RPS25, RPS26, RPS27, RPS28, RPS29, RPS3, RPS3A,
RPS4X, RPS4Y1, RPS5, RPS6, RPS6KA1, RPS6KA2, RPS6KA3, RPS6KA4, RPS6KA5, RPS6KA6, RPS7, RPS8, RPS9, RPSA, RRAS, RRAS2, RRBP1, RRM1, RSF1, RSU1, RTCB, RTN3, RTRAF, RUFY1, RUVBL1,
RUVBL2, S100A8, S100A9, SACM1L, SAMHD1, SAR1A, SART3, SCAMP1, SCAMP2, SCAMP3, SCAMP4, SCARB2, SCCPDH, SCFD1, SCFD2, SCP2, SCRIB, SCYL1, SDF4, SDHA, SEC22B, SEC23A, SEC23B, SEC24C, SEC31A,
SEC61A1, SEC61B, SEC61G, SEC63, SEL1L, SELENBP1, SENP3, SEPTIN10, SEPTIN11, SEPTIN14, SEPTIN2, SEPTIN7, SEPTIN8, SEPTIN9, SERBP1, SERPINB8, SERPINH1, SET, SF1, SF3A1, SF3A3, SF3B1, SF3B2, SF3B3, SF3B4,
SFPQ, SFT2D2, SFT2D3, SFXN1, SFXN3, SGK3, SGPL1, SH2D3A, SH3BP1, SH3GL2, SH3GLB1, SH3GLB2, SHB, SHD, SIGMAR1, SIK2, SIK3, SIPA1, SIPA1L3, SKP1, SLC1A5, SLC25A1, SLC25A11, SLC25A12, SLC25A13,
SLC25A22, SLC25A24, SLC25A33, SLC25A4, SLC25A5, SLC25A6, SLC30A9, SLC34A2, SLC3A2, SLC7A5, SLFN5, SMAD2, SMAD4, SMAP1, SMAP2, SMARCB1, SMC1A, SMC2, SMC3, SMC4, SMCHD1, SNAP23, SNAP29, SNAPIN, SND1,
SNF8, SNPH, SNRNP200, SNRNP70, SNRPA, SNRPB, SNRPD2, SNRPD3, SNRPE, SNTB2, SNU13, SNX1, SNX12, SNX13, SNX14, SNX15, SNX17, SNX2, SNX27, SNX3, SNX4, SNX5, SNX6, SNX7, SNX8,
SNX9, SPC25, SPECC1L, SPR, SPTAN1, SPTBN1, SPTLC1, SQOR, SQSTM1, SRI, SRP14, SRP9, SRPK1, SRPRA, SRSF1, SRSF3, SRSF9, SSB, SSBP1, SSR4, ST13, STAG1, STAM, STAMBPL1, STARD10,
STARD5, STARD7, STAT1, STAT3, STAT5A, STAT5B, STAT6, STAU1, STEAP3, STIP1, STK10, STK3, STK38, STK39, STK4, STOM, STOML2, STON2, STRAP, STX12, STX16, STX17, STX18, STX3, STX4,
STX5, STX7, STXBP2, STXBP3, SUB1, SUMO2, SUN2, SUPT5H, SURF4, SWAP70, SYK, SYNCRIP, SYNE2, SYNJ2BP, TAGLN2, TANK, TAOK1, TAOK3, TAP1, TAP2, TARS1, TBC1D1, TBC1D10B, TBC1D15, TBC1D17,
TBC1D4, TBC1D9B, TBK1, TBKBP1, TCP1, TEC, TECR, TELO2, TFAM, TFG, TFRC, TGFBRAP1, TGM2, TGM3, THOC1, TIMM50, TJP1, TJP2, TK1, TKT, TLN1, TLN2, TM9SF1, TMED1, TMED10,
TMED2, TMED9, TMPO, TNFAIP8, TNIK, TNK1, TNK2, TNPO1, TNPO2, TOM1, TOR1AIP1, TP53, TP53BP1, TP53BP2, TPM3, TPP1, TPR, TPX2, TRAP1, TRAPPC3, TRAPPC4, TRAPPC5, TRIM24, TRIM28, TRIP13,
TRRAP, TSC1, TSG101, TTC19, TTC9C, TTI1, TTLL12, TUBA1A, TUBA1B, TUBA1C, TUBA4A, TUBAL3, TUBB, TUBB1, TUBB3, TUBB4A, TUBB4B, TUBB6, TUBB8, TUBG1, TUBGCP2, TUFM, TXLNA, TXLNG, U2AF1,
UBA1, UBA52, UBA7, UBC, UBE2L3, UBE2M, UBE2N, UBE3C, UCHL3, UHRF1, ULK3, UNC93B1, UPF1, UQCRC2, URGCP, USE1, USH1C, USO1, USP15, USP39, USP8, USP9X, VAC14, VAMP3, VAMP7,
VAMP8, VAPA, VAPB, VARS1, VASP, VAV2, VCL, VCP, VDAC2, VIPAS39, VPS11, VPS16, VPS18, VPS25, VPS26A, VPS28, VPS29, VPS33A, VPS33B, VPS35, VPS36, VPS37B, VPS39, VPS45, VPS4A,
VPS4B, VPS51, VPS52, VRK1, VTA1, VTI1A, VWA8, WASF1, WASF2, WASH2P, WASHC2A, WASHC4, WASHC5, WASL, WDFY1, WDFY3, WDR5, WDR77, WLS, XPO1, XPO4, XPO7, XPOT, XRCC4, XRCC5,
XRCC6, YBEY, YBX1, YES1, YIF1A, YKT6, YME1L1, YTHDF2, YWHAB, YWHAE, YWHAG, YWHAH, YWHAQ, YWHAZ, ZFPL1, ZFYVE1, ZMPSTE24, ZW10, ZWILCH, ZWINT, ZYX
